# 16093247-Table1

Organism: Homo sapiens
Source: Harmonizome dataset GeneSigDB Published Gene Signatures
Set type: PubMedID
Association: gene-PubMedID associations by PubMedID of publication reporting gene signature
Measurement: association by data aggregation

Genes (56):
- ABLIM1 (actin binding LIM protein 1)
- AGR2 (anterior gradient 2, protein disulphide isomerase family member)
- APOA1 (apolipoprotein A1)
- CALCB (calcitonin related polypeptide beta)
- CAMP (cathelicidin antimicrobial peptide)
- CAVIN1 (caveolae associated protein 1)
- CCNA1 (cyclin A1)
- CELSR3 (cadherin EGF LAG seven-pass G-type receptor 3)
- CHRDL1 (chordin like 1)
- COL4A1 (collagen type IV alpha 1 chain)
- COL4A2 (collagen type IV alpha 2 chain)
- CSF1 (colony stimulating factor 1)
- CYP24A1 (cytochrome P450 family 24 subfamily A member 1)
- DIRAS3 (DIRAS family GTPase 3)
- DOK5 (docking protein 5)
- DUSP10 (dual specificity phosphatase 10)
- ENPEP (glutamyl aminopeptidase)
- EPHB2 (EPH receptor B2)
- F3 (coagulation factor III, tissue factor)
- FBN1 (fibrillin 1)
- FOS (Fos proto-oncogene, AP-1 transcription factor subunit)
- FOXA2 (forkhead box A2)
- G6PD (glucose-6-phosphate dehydrogenase)
- GADD45A (growth arrest and DNA damage inducible alpha)
- GATA6 (GATA binding protein 6)
- GEM (GTP binding protein overexpressed in skeletal muscle)
- GRK5 (G protein-coupled receptor kinase 5)
- IDH2 (isocitrate dehydrogenase (NADP(+)) 2)
- KCTD12 (potassium channel tetramerization domain containing 12)
- KLK6 (kallikrein related peptidase 6)
- KRT6A (keratin 6A)
- LBH (LBH regulator of Wnt signaling pathway)
- LPAR1 (lysophosphatidic acid receptor 1)
- LRRFIP2 (LRR binding FLII interacting protein 2)
- LTF (lactotransferrin)
- NCAM1 (neural cell adhesion molecule 1)
- NOX4 (NADPH oxidase 4)
- NQO2 (N-ribosyldihydronicotinamide:quinone dehydrogenase 2)
- PALMD (palmdelphin)
- PMEPA1 (prostate transmembrane protein, androgen induced 1)
- PPP1R1A (protein phosphatase 1 regulatory inhibitor subunit 1A)
- PTPRR (protein tyrosine phosphatase receptor type R)
- RAB38 (RAB38, member RAS oncogene family)
- RAPGEF3 (Rap guanine nucleotide exchange factor 3)
- RARRES1 (retinoic acid receptor responder 1)
- RBPMS (RNA binding protein, mRNA processing factor)
- SERPINB7 (serpin family B member 7)
- SLC7A7 (solute carrier family 7 member 7)
- SPP1 (secreted phosphoprotein 1)
- SULF1 (sulfatase 1)
- SULT1C2 (sulfotransferase family 1C member 2)
- TNFRSF10D (TNF receptor superfamily member 10d)
- TNFSF10 (TNF superfamily member 10)
- TSKU (tsukushi, small leucine rich proteoglycan)
- UNC5B (unc-5 netrin receptor B)
- WNT11 (Wnt family member 11)

Study: PMID:16093247
Link: http://genesigdb.org/genesigdb/signaturedetail.jsp?signatureId=16093247-Table1
